# Progenitor cell, Kidney, Renal cell carcinoma

Organism: Homo sapiens
Source: CellMarker 2.0
Tissue: Kidney
Condition: Renal cell carcinoma

Marker genes (3):
- ICAM1 (intercellular adhesion molecule 1): experiment (PMID 34099557)
- VCAM1 (vascular cell adhesion molecule 1): experiment (PMID 34099557)
- VIM (vimentin): experiment (PMID 34099557)

Cell Ontology: CL:0011026
Papers: Single-cell analyses of renal cell cancers reveal insights into tumor microenvironment, cell of origin, and therapy response. Proceedings of the National Academy of Sciences of the United States of America 2021 (PMID 34099557)
